PCDHGC5 (Homo sapiens): relations recorded in curated interaction databases

PCDHGC5 interacts with ADCK2 (BioGRID) [PMID 33961781]; APP (BioGRID) [PMID 21832049]; ATF6 (BioGRID) [PMID 33961781]; BPNT2 (BioGRID) [PMID 33961781]; BTN2A2 (BioGRID) [PMID 33961781]; CPT1A (BioGRID) [PMID 33961781]; ENTREP3 (BioGRID) [PMID 33961781]; EPDR1 (BioGRID) [PMID 33961781]; GAS6 (BioGRID) [PMID 33961781]; ITPRIP (BioGRID) [PMID 33961781]; LTBP1 (BioGRID) [PMID 33961781]; MLYCD (BioGRID) [PMID 33961781]; NEK4 (IntAct/BioGRID) [PMID 25798074]; NXPE3 (BioGRID) [PMID 33961781]; PGAP6 (BioGRID) [PMID 33961781]; PNPLA6 (BioGRID) [PMID 33961781]; PTPRU (BioGRID) [PMID 33961781]; RPL23 (BioGRID) [PMID 33961781]; TMEM132A (BioGRID) [PMID 33961781]; TMTC4 (BioGRID) [PMID 33961781].